# Vasculitis

Organism: Homo sapiens
Source: Harmonizome dataset CTD Gene-Disease Associations
Set type: disease
Association: gene-disease associations by manual literature curation
Measurement: association by literature curation

A vascular disease that is characterized by inflammation of the blood vessels. (Human Disease Ontology, DOID_865)

Genes (685):
CBL, SERPINA1, TNF, IL6, CASP3, BCL2, BAX, CAT, IL1B, VEGFA, CYP3A4, CCL2, PTGS2, TP53, EDN1, IL10, IFNG, RELA, TGFB1, CASP8, SOD2, ABCB1, CXCL8, DDIT3, JUN,
IL4, CASP9, NOS2, FAS, MAPK3, MAPK1, AKT1, FOS, ICAM1, VCAM1, AGT, BCL2L1, NPPB, HMOX1, CYP1A2, FGF2, CYP2C9, CDKN1A, ARC, PARP1, GSTP1, SPP1, TIMP1, EGR1, MPO,
NFKB1, CLU, MYC, NFKBIA, HSPD1, SLC22A2, GSK3B, MBP, HIF1A, BID, NUPR1, BIRC5, IGF1, MMP9, ABCC3, ALB, COL1A1, SOD1, ABCC2, EGFR, NOS3, APP, CXCL10, STAT3, IL1A,
PRL, TAGLN, SGK1, F3, CXCR4, CDKN1B, IL5, BTG2, ATF3, G6PD, IGFBP5, C3, FASLG, BDNF, ABCG2, SERPINE1, MAPK8, CYP1A1, IL2, PTGS1, CCL3, TGFB2, GADD45A, PPARG, NR3C1,
HSPA8, ABCB11, CSF2, PGD, SLC22A6, MMP2, NPPA, SLC22A7, CALB1, DUSP1, PLA2G4A, EPO, THBS1, MYH7, REN, NOS1, CCNG1, DNMT1, KRT8, NPY, MGP, CYP2D6, UBE2C, HSPA5, NR1I2,
MAPK14, BAD, IL12A, SELL, HGF, LCN2, RGS4, DBN1, GSTM1, CYP2C8, TFRC, POMC, DNASE1, CCND1, CD44, MMP3, ALDH1A1, CXCL12, ALDH2, CALR, HSPB1, GFAP, NQO1, ABCC4, POR,
PKLR, GJB1, CAMK2A, DEPP1, BBC3, CYBA, JAK1, CFLAR, TNFRSF1A, RRM2, PDE4B, IL12B, NGF, GAD1, GPX3, EDNRB, SLC12A3, CYP2E1, CDKN2A, EIF4EBP1, UGT1A1, NOX4, H2AX, GSR, CYCS,
NRP1, CYP2C19, GFRA2, CREB1, ABCC1, VGF, CCL5, IGFBP1, SLC2A3, MCL1, NR4A2, SLC22A8, CTSL, XIAP, CTNNB1, CXCL1, GSK3A, ARHGDIB, S100A9, AIFM1, TNFRSF10B, TNFSF10, TAC1, EMP1, FADS1,
PDGFRB, RAMP2, EIF4E, TGFBR2, ATP2A2, PPARA, TNFSF11, RGS2, PIGA, NR4A1, TIMP3, PENK, HAVCR1, TNFRSF11B, EGF, GATA3, IGFBP3, CCNA2, APEX1, FGFR3, RAC1, LTF, GRIA2, ITGB5, WIPI1,
SRXN1, VLDLR, ANXA1, SLC22A5, CYP26A1, CCN2, GNAT1, ATP1A1, LCK, PCNA, GDF15, PLAT, PTEN, TEK, GCLC, CYP2B6, KLF4, GPX1, MAP7, CRYAB, SNCA, PSD3, VIM, MMP13, XBP1,
HK1, INA, ACADM, THBS4, HMGCS1, FABP7, CCL11, LEP, ID2, CPT1A, CXCL2, MYH6, MDM2, DNAJC3, DDIT4, FOSB, CASP12, CUBN, ACE, BSCL2, CASP7, ACTA1, ARHGEF7, KCNK1, PER1,
NFKBIZ, TAGLN3, DHFR, AVP, EGR2, HPCAL1, PRKCD, IL13, SERPINB9, LGALS3, CCL20, ABHD4, ACSS2, ANXA4, PDIA4, CEBPD, NFE2L2, PDGFB, PRKCZ, OGA, BNIP3, CCNB1, HERPUD1, PRKCB, C1S,
RB1, IGFBP4, HSD11B2, PCDH7, CDC25A, FOSL2, PLG, ADM, FN1, PPP1R1B, PLN, EFNB3, SCD, ACACA, TGFBR1, INHBE, CRP, KLF10, BCL2L11, IRF9, S100B, VDAC1, SLC2A1, CYP3A5, IRS1,
GAP43, IFITM1, IER5, INS, GAPDH, SEMA4D, ACO2, TOP2A, COL3A1, DHCR24, APOE, BAK1, GJA1, STAT1, HSP90B1, UGT1A3, DLST, ENC1, SDF2L1, EHHADH, CNR1, EGFL6, ARHGAP9, CKB, HDAC1,
SLC6A4, SERPING1, ELOVL6, FOXO1, KCNH2, E2F1, MAPKAPK2, OGDH, ODC1, IL3, IL23A, DUSP10, STAT6, GSTM3, CHEK1, MGMT, CITED2, NDUFS5, ATF4, FGA, NAMPT, ACTB, HPGD, EFEMP2, TNNI3,
RUNX1, TF, EEF2, MYBL2, MUC1, CDH1, CDKN1C, TIMP2, UCP2, INHBA, F2R, PRLR, FGFR1, ATF5, PRPH, ADAM19, TJP3, CTSD, SQSTM1, FOSL1, SLC16A1, CEACAM1, SLIT1, OAT, ALAD,
VCAN, WNT5A, FDFT1, GATA5, IL1R1, SLC12A1, SYP, S100A1, F2, PPP3CA, RND3, TAP1, PRNP, SPARC, H1-10, FKBP1B, NR1I3, EDNRA, PROS1, SPTBN1, ACVR1B, HMGCR, RPS6, CASP2, COL18A1,
TRPV1, CYP1B1, HSPA9, CD52, RNF152, MTOR, ARG1, NEDD9, HDC, NEFM, PCOLCE, TRIB2, NFATC3, STMN1, S100A8, CLCN4, GAL, ITGB1, S100A10, SMAD7, CARTPT, HTR2A, GPX2, PTK2, ID3,
NTF3, ADAMTS1, RXRG, PLA2G2A, FUT8, TFAP2A, CD4, IL16, KNG1, MAP2K1, CYBB, MME, CAPN2, CHUK, ANXA5, DUSP8, ST3GAL1, MXI1, GJB2, CDK1, BNC2, GPNMB, MAP2K2, NFIC, JUNB,
SLC6A3, PTK2B, ASNS, HPRT1, NFKBIE, HPN, CDA, SLC25A1, IFI30, SOCS2, COL4A1, NR1D1, CCN1, SYNPO2, CLDN1, DLAT, SERINC3, TG, HRK, DAP, PGM1, CCND3, PER2, SERPINH1, GRN,
UGT1A9, RBPMS, EMP3, C4B, ARL6IP5, GLDC, LSP1, CDC42, MARCKS, ECH1, CSF1, ARHGAP45, USP36, ECE2, MT3, PDYN, CD38, SCNN1A, ASPA, DPYSL2, RAC2, GRPEL1, INSIG1, DPP4, NR3C2,
SLC7A5, MAP3K5, SLCO2A1, DCXR, ISYNA1, CD8A, PTN, RIPOR2, MAOA, CEBPB, RAMP1, LY6E, AREG, SERPINB2, DDC, EPHB3, SLC25A25, TMSB4X, PPARGC1A, CCNG2, UNG, TNC, MUCL1, GRM1, LYZ,
TNFAIP8, GHR, ENO1, IGFBP2, PA2G4, CTSH, ANKRD1, S100A4, ITGA4, BTG3, SMAD2, NTRK2, SH3BGRL3, SP1, SLC1A2, GSN, BHLHE40, CREM, FASN, PSMA1, LPL, HSPA1A, TSC22D3, ACHE, ATM,
LMCD1, AHCY, EEF1G, NINJ1, GUCY1B1, FBLN1, TNFRSF1B, ALDOA, TIMM13, BEGAIN, SFRP2, CLIC4, DNAJB9, IFRD1, ARG2, IGF1R, PTPRA, UBE2I, LGALS1, PSMA2, SLC10A1, HTR3A, CORO1C, MSMO1, GNAI2,
MALAT1, CYP26B1, ANGPT1, PTPRC, PLTP, THRA, GRIN2A, PCSK2, KLK6, SEPTIN4, ASAH1, GPER1, TMSB10, GEM, CDH2, TNFSF9, A2M, HSPE1, MAPK9, COL1A2, GAMT, TNFRSF12A, FNDC4, FMO1, IDI1,
HCRT, PRTN3, PPAN, GPRC5C, KCNAB1, AXL, DBH, PPP2CA, GSTA2, NHERF1, KRT17, PTMA, AQP1, ALAS1, S1PR1, BCL3, GJA5, CIDEB, NPHS2, NEAT1, TNFRSF14, PCCB, FKBP5, HMGCS2, ATP1B2,
PLAU, DRD2, TXNRD1, GPR20, COL6A1, AK4, PARK7, GPM6B, SCG2, GUCY1A1, SORD, VASN, LYN, MFN2, ATP7A, ACACB, TYMS, CSF1R, PHLDA2, PHLDA3, AQP2, PDK4, GRB7, PRDX2, BIK,
KLF6, TJP1, GLRB, MIF, PDGFA, ECI1, KDR, NDUFS8, BCKDHA, CCL4

Link: http://ctdbase.org/detail.go?type=disease&acc=MESH:D014657
